Organism: Homo sapiens
Source: miEAA, miRPathDB Reactome mature

microRNAs (3):
- hsa-miR-448
- hsa-miR-586
- hsa-miR-652-3p

microRNA set: Synthesis of very long-chain fatty acyl-CoAs
